hindbrain maturation
Danio rerio, Gene Ontology annotations

A developmental process, independent of morphogenetic (shape) change, that is required for the hindbrain to attain its fully functional state. The hindbrain is the region consisting of the medulla, pons and cerebellum. Areas of the hindbrain control motor and autonomic functions.

Identifier: GO:0021578
Parent terms: is a anatomical structure maturation; part of central nervous system maturation; part of hindbrain development
Aspect: biological process
Evidence codes: IMP mutant phenotype

Genes annotated directly (1):
- hoxb1a (homeobox B1a): acts upstream of or within, IMP PMID:24902847
